Organism: Mus musculus
Source: PANTHER Pathway, Enrichment Map gene sets
Note: members projected from human orthologs

Genes (6):
- Asl (argininosuccinate lyase)
- Cps1 (carbamoyl-phosphate synthetase 1)
- Otc (ornithine transcarbamylase)
- Ass1 (argininosuccinate synthetase 1)
- Nags (N-acetylglutamate synthase)
- Cad (carbamoyl-phosphate synthetase 2, aspartate transcarbamylase, and dihydroorotase)

Pathway: Arginine biosynthesis
Identifier: P02728
